Organism: Homo sapiens
Source: ChEA3 tissue library, colon
Content: genes co-expressed with the factor in samples of this tissue

Co-expressed genes (300):
DHX57, WDR5B, CEP97, NKAPD1, ZKSCAN5, USP37, ZNF584, AQR, RBAK, ZNF616, CNOT7, NEU3, RPGRIP1L, ZNF555, SP4, THUMPD1, ZNF12, TTL, CEP78, EXOSC6, GPATCH11, CEP128, ZNF776, ZNF416, ZNF695,
EBLN2, CLASP2, FANCM, ZNF16, SLC9A7, MCM8, ALKBH8, ZNF200, ZNF639, ZNF121, NUP43, KIAA1143, AC004980.10, WDR89, CEP152, ACTR3B, KIF3A, ZCCHC4, UBA6, ZC3H14, GAPVD1, CCDC15, RP4-673D20.3, VIRMA, SBNO1,
PAFAH1B2, SAXO2, ZNF286A, GTPBP10, ESCO2, ADAM17, CPSF2, PCNX4, CCT6A2P, FZD3, TMED8, FBXW11P1, ICE2, SDE2, AUNIP, CEP57L1, GSTCD, RP11-631M21.7, TRAPPC6B, RFC1, LMBR1, RPA4, AGTPBP1, ZNF441, MIS18BP1,
MPHOSPH9, ZNF451, ZNF277, RBM28, POTED, SNRNP48, AFG2A, ZNF180, RASAL2, STYX, CCP110, SLC35D4, ALG10B, RUFY2, PUS7L, MTPAP, FAM149B1, TRMT44, EXOC8, CEP76, FER, MOCS3, HBS1L, CENPI, UTP15,
NCBP1, ZYG11B, CHML, ZZZ3, RIF1, RP11-589M4.4, RP4-814D15.1, FAM185A, ZNF557, EXOC5, ZNF770, NUP133, DIS3, PTCD2, PLEKHA8, KRABD2, MFN1, QTRT2, METTL6, TRIM33, MEMO1, ZNF136, ZNF670, ZNF430, SNX18P25,
RABEP1, ZBTB35, LRRC58, RP11-231N9.1, ZNF680, RADX, MTHFD1P1, THAP5, THEM4, RP11-345I18.4, RP11-491H9.3, BAG4, NEDD1, FYTTD1, ZNF714, ZNF252P, ZNF324, FBXO45, ASNSP4, HSPA4L, PPHLN1, RPL22P19, PHAX, PARPBP, STK3,
RP11-212D19.5, SNIP1, CEP135, RLIM, RP5-1021I20.4, AC007040.11, ZRANB3, TMTC3, TRIM4, TYW5, ICE1, ZNF510, METTL8, ALS2, PHTF2, ANAPC1, ASB14, DDHD1, ZNF780B, NPHP1, SRRD, UBE3C, SHQ1, PDE12, NAA25,
LRRC37B, RP11-109N23.5, NUP107, LARP4P, ZNF184, RP11-1365D11.1, GAS2L3, GATC, KNL1, VPS41, UBR1, TNPO1P1, ARHGEF12, HNRNPA1L2, COA1, ATP5PBP1, RNGTT, CDC40, WASHC4, ZNF594, STEEP1, WDR3, ZGRF1, DDX10, PLK4,
AC002310.10, ZNF860, RBL1, LRPPRC, ATR, SPDYE22P, TERF1, ABI2, HAUS6, ZNF37A, RPL12P25, RMP64, ZNF620, KCNV2, GUCY2F, DDX19A, RP4-654H19.2, POTEI, BLM, TTC21B, HMGB3P14, TXNRD3, UBE2V2P2, SPAST, RGS9BP,
MATCAP2, DHX8, PDE6C, FANCD2, KIAA1958, NOM1, ADAM22, SAMD15, KICS2, AC011406.2, ZNF587B, ZNF543, MAK, RP3-405J10.5, DZIP3, RP11-237P21.1, CAMSAP1, FANCB, VMA21, OR5M14P, CENPL, AF241726.2, ZNF778, ZMYM1, OSBPL8,
CAND1, OR7A5, MED17, ALMS1P1, PIK3C3, CCDC171, OR6C75, SSX13P, PIAS2, ZNF230, TOX4P1, NUP155, RP1-21P18.1, ZNF559, WDR19, ZNG1B, GINS3, WFDC11, TOR1AIP2, RTKN2, NBAS, POLK, PAXIP1, ADNP2, OR10J3,
RP11-586E1.1, CENPE, ATAD5, RP11-39E3.5, RP11-142L1.3, MED28, ZNF443, FBXO5, RP11-96K14.1, ZNF35, USP25, RP11-478H16.1, MSANTD4, BX072566.1, POLA1, TTF2, DDX18, ADGB, RO60, RP11-278C7.2, CCDC148, GPN3P1, STKLD1, CFAP418, CTD-2110K23.1

Transcription factor: ZNF17 (zinc finger protein 17)
